Organism: Rattus norvegicus
Source: Gene Ontology annotations
Aspect: molecular function
Evidence codes: ISO sequence orthology

Genes annotated directly (1):
- Brd3 (bromodomain containing 3): enables, ISO

GO term: histone H3K27cr reader activity
A histone reader that recognizes a histone H3 crotonylated at lysine 27.
Identifier: GO:0140038
Parent terms: is a histone H3 reader activity
